# Hydrocortisone 17-butyrate

Organism: Homo sapiens
Source: DSigDB
Evidence: approved drug, PubChem bioassay activity

Targets (5):
- AR (androgen receptor): Potency 0.0477 uM; Ratio Potency (uM) 0.0495824 uM; Potency 0.1496 uM
- CFTR (CF transmembrane conductance regulator)
- ESR1 (estrogen receptor 1): Potency 14.9601 uM
- NFE2L2 (NFE2 like bZIP transcription factor 2): Potency 0.0146 uM; Potency 0.0231 uM
- NR3C1 (nuclear receptor subfamily 3 group C member 1): Potency 0.2131 uM; Ratio Potency (uM) 0.2485 uM
